Organism: Homo sapiens
Source: ChEA3 tissue library, cervix
Content: genes co-expressed with the factor in samples of this tissue

Co-expressed genes (300):
VPS13A, SHPRH, SREK1, USP34, ANKRD36, TAS2R15P, ATM, SPICE1, TAS2R19, CEP295, POLQ, TAS2R50, RIF1, WDR11, MRE11, GEN1, SMCHD1, ATR, MGA, TAS2R14, TRPM7, FANCB, BIRC6, REV1, TAS2R31,
TAS2R30, UGGT2, BRWD1, BTAF1, ANKRD36C, AC069063.2, CHD9, TARBP1, RP11-107K17.2, ZDBF2, GPR22, CCDC14, TNPO1P1, SYNE2, PCNX1, TAS2R20, AHCTF1, VWDE, MON2, EIF3FP1, EIF4A2, PLEKHA1, TAS2R18P, RALGAPA1P1, FBXL4,
SACS, MCM8, RANBP17, ALMS1, MLH3, ZDHHC17, PHF14, TAS2R46, CEP192, NAA25, RP11-1070B7.3, HECTD2, CRYZP1, RP11-203I2.2, PHF3, ARID2, CCDC144BP, RP11-1264N5.1, TAF1D, ALG10B, HMGB3P14, SNX13, CLASP2, ASPM, CREBZF,
SLC25A36, NF1, UBR5, TTC14, SPIN3, AC005042.2, MDN1, DNAJC10, WDR35, ETNK1, USH2A, ERCC6L2, KNTC1, RP3-453I5.2, SCAF11, TUT4, MTHFD1P1, SETX, CEP350, BDP1, BLTP1, AC092881.1, AC026348.1, DCAF13P3, PIK3C2A,
CSPP1, WDR33, ENTPD4, CPLANE1, PRPF39, LRRN3, RGPD8, RALGAPA1, KDM5A, DDX18P1, TMEM161B, SCAI, ANKRD20A8P, DDHD1, UBN2, SMG1, PRR14L, C1GALT1P1, PUS7L, RP11-173G21.1, RP11-556O9.4, PTPN4, RP11-420K10.1, MARCHF6, B4GALNT2,
CEP95, IQCB1, SMG1P3, PHIP, PHF20L1, RCOR3, HELLS, REV3L, DOP1A, LDHAL6CP, UBR2, ATAD5, ZNF195, RP11-578F21.1, RP11-603K19.1, POLA1, CHD6, RP11-123N4.4, NUDT13, SHTN1, WEE1, RP11-39E3.5, ZNF623, S100PBP, B3GAT1,
RIMKLB, BRIP1, C2CD5, ZNF451, RP11-289A15.1, RANBP2, HERC2P9, UBR3, VPS13C, TCTN1, ZNF248, ZNF780A, YAF2, ZNF37BP, THOC2, RP11-343C2.10, LARP4P, ANAPC5, DNA2, CCDC93, FAM76B, RNF138P1, RP11-406H23.5, RP11-475E11.2, ANGEL2,
GPR135, NHLRC2, AP004289.1, NR2C2, RICTOR, HMGB3P21, ZNF81, MPDZ, MPHOSPH9, SMG1P5, ICE1, ZNF300, CCT6A2P, ZBTB37, CCT6A3P, OGA, KIAA0753, RP11-241J12.3, ORC4, FANCM, RP11-677N16.1, RP11-56B16.1, WDR27, SMAD2, RRAGB,
TMEM65, SRSF10, RBM22P4, POTEC, EFHC1, RUFY2, GAPDHP42, MEGF11, RYKP1, AP004290.1, GS1-165B14.2, RP11-5N19.3, PRKDC, OTULIN, TOGARAM1, RP11-445J14.1, TOPBP1, MKLN1, DDX17, INVS, ZMYM2, RP11-75A9.3, C17orf78, FNBP4, TAS2R4,
NOL8, RMP64, ODF2L, TAS2R63P, RP11-177N22.2, RP11-210N13.1, TRAF5, SETD6, N4BP2L2, MATR3, CHD1, RP11-508N12.3, ZBED6, ETAA1, RP11-113A11.1, SPG11, SENP6, ZBED5, OTUD3, EZH1, OR7E162P, CCNT2, MTBP, RP11-680L20.1, KMT2C,
POTEI, CBX5P1, SLC4A7, ANAPC1, MBTD1, CENPP, USP24, THADA, PTCD3, HSPBAP1, GK5, OR13K1P, ESYT3, GDAP2, ANKRD36B, PRTG, GGNBP2, DDX18P5, INTU, RP11-491H9.3, USP9X, BRCA2, AC011330.5, MCM9, SLC35F5,
EEF1A1P3, AKAP9, SLMAP, KATNBL1P3, PHLDB2, UBE3A, EDRF1, LMBR1, CDC42P1, ATAD1, ZNF224, IMMP1LP1, SDHCP3, SMG1P4, NFXL1, UBR1, ZNF621, ANAPC4, CD46, SNX18P25, TAS2R64P, ECPAS, RP11-737O24.3, STAG3, CTC-287O8.1

Transcription factor: DMTF1 (cyclin D binding myb like transcription factor 1)
